Organism: Caenorhabditis elegans
Source: WormEnrichr library Coexpression Predicted GO Cellular Component 2018
Set type: genes predicted for the term from their co-expression with genes already linked to it

Genes (151):
abts-3, acr-8, aldo-1, alg-1, alp-1, apa-2, asd-2, B0198.3, bam-2, blmp-1, C24A8.6, camt-1, cdk-14, ceh-18, ceh-24, cfi-1, cha-1, che-12, che-3, clh-2, cmk-1, col-99, ctbp-1, daf-3, daf-5,
deb-1, dgk-1, dlg-1, dop-5, dre-1, dyc-1, dyn-1, egl-13, egl-15, egl-2, egl-21, egl-30, egl-44, exc-5, exc-7, feh-1, fmi-1, ftt-2, gar-2, gar-3, gas-1, gid-2, glc-3, gpa-7, grh-1,
hda-4, hif-1, hlb-1, hlh-30, hxk-3, ida-1, jac-1, jmjd-3.1, jnk-1, K09E9.4, kin-2, kin-29, kin-36, klc-2, klp-3, klp-4, lad-2, ldb-1, lev-10, lgc-39, lgc-50, lgc-56, lim-9, lin-14, lin-18,
madf-9, magi-1, maph-1.1, mbl-1, mca-3, mgl-2, mpz-1, mrp-1, myo-3, myrf-2, ncx-4, nhr-3, nlg-1, pan-1, pat-4, pck-1, pef-1, plx-2, pry-1, ptl-1, ptp-1, qui-1, rab-3, rig-3, rig-6,
rpm-1, sad-1, saeg-1, seb-3, sem-4, slo-2, sma-9, sup-12, sup-37, svh-5, syd-2, syg-1, syg-2, tax-6, tba-5, tbc-16, tmc-1, trp-2, tsp-14, ttx-1, twk-39, twk-8, ubc-17, unc-1, unc-10,
unc-103, unc-104, unc-115, unc-18, unc-31, unc-32, unc-49, unc-5, unc-51, unc-58, unc-6, unc-64, unc-68, unc-73, unc-79, unc-80, unc-82, unc-95, unc-96, vab-10, vab-15, vab-19, Y43E12A.2, zag-1, ZC190.4,
zfh-2

Set: focal adhesion (GO:0005925)
